# Nocturnal seizures

Organism: Homo sapiens
Source: Human Phenotype Ontology gene annotations

Seizures that occur while the affected individual is sleeping.

Genes with this phenotype in their diseases (22):
- SATB1 (SATB homeobox 1): KOHLSCHUTTER-TONZ SYNDROME-LIKE (OMIM:619229, 2/25)
- GLRA1 (glycine receptor alpha 1): hyperekplexia 1 (OMIM:149400)
- RNU5B-1 (RNA, U5B small nuclear 1): neurodevelopmental disorder with seizures and joint laxity (OMIM:621302, 1/5)
- KCNT1 (potassium sodium-activated channel subfamily T member 1): Sleep-related hypermotor epilepsy (ORPHA:98784, very frequent)
- SCN3A (sodium voltage-gated channel alpha subunit 3): Familial focal epilepsy with variable foci (ORPHA:98820, frequent)
- CABP4 (calcium binding protein 4): Sleep-related hypermotor epilepsy (ORPHA:98784, very frequent)
- NPRL2 (NPR2 like, GATOR1 complex subunit): Familial focal epilepsy with variable foci (ORPHA:98820, frequent)
- CRH (corticotropin releasing hormone): Sleep-related hypermotor epilepsy (ORPHA:98784, very frequent)
- SPTBN1 (spectrin beta, non-erythrocytic 1): developmental delay, impaired speech, and behavioral abnormalities (OMIM:619475, 1/29)
- CHRNA4 (cholinergic receptor nicotinic alpha 4 subunit): Sleep-related hypermotor epilepsy (ORPHA:98784, very frequent)
- CHRNA2 (cholinergic receptor nicotinic alpha 2 subunit): Sleep-related hypermotor epilepsy (ORPHA:98784, very frequent); autosomal dominant nocturnal frontal lobe epilepsy 4 (OMIM:610353, 10/10)
- NPRL3 (NPR3 like, GATOR1 complex subunit): Familial focal epilepsy with variable foci (ORPHA:98820, frequent)
- GRIN2A (glutamate ionotropic receptor NMDA type subunit 2A): Landau-Kleffner syndrome (ORPHA:98818, occasional)
- TCP1 (t-complex 1): intellectual developmental disorder with polymicrogyria and seizures (OMIM:621021, 1/1)
- RELN (reelin): Epilepsy with auditory features (ORPHA:101046, occasional)
- NACC1 (nucleus accumbens associated 1): neurodevelopmental disorder with epilepsy, cataracts, feeding difficulties, and delayed brain myelination (OMIM:617393, 1/7)
- GPHN (gephyrin): hyperekplexia 1 (OMIM:149400)
- DEPDC5 (DEP domain containing 5, GATOR1 subcomplex subunit): Sleep-related hypermotor epilepsy (ORPHA:98784, very frequent); epilepsy, familial focal, with variable foci 1 (OMIM:604364, occasional); Familial focal epilepsy with variable foci (ORPHA:98820, frequent)
- MICAL1 (microtubule associated monooxygenase, calponin and LIM domain containing 1): Epilepsy with auditory features (ORPHA:101046, occasional)
- LGI1 (leucine rich glioma inactivated 1): Epilepsy with auditory features (ORPHA:101046, occasional)
- KCNN2 (potassium calcium-activated channel subfamily N member 2): neurodevelopmental disorder with or without variable movement or behavioral abnormalities (OMIM:619725, 1/10)
- CHRNB2 (cholinergic receptor nicotinic beta 2 subunit): Sleep-related hypermotor epilepsy (ORPHA:98784, very frequent)

Identifier: HP:0031951
Synonyms: Sleep seizures
Parent terms: is a Seizure
